GO term: acyl-CoA (8-3)-desaturase activity
Species: Drosophila melanogaster
Database: Gene Ontology annotations
Description: Catalysis of the reaction: (8Z,11Z,14Z)-eicosatrienoyl-CoA + 2 Fe(II)-[cytochrome b5] + 2 H+ + O2 = (5Z,8Z,11Z,14Z)-eicosatetraenoyl-CoA + 2 Fe(III)-[cytochrome b5] + 2 H2O. Can also use a substrate with 3 double bonds (a (8Z,11Z,14Z,17Z)-eicosatetraenoyl-CoA) and add a fourth double bond (a (5Z,8Z,11Z,14Z,17Z)-eicosapentaenoyl-CoA).
Identifier: GO:0062076
Synonyms: acyl-CoA D5-desaturase activity; acyl-CoA delta(5)-desaturase activity; acyl-CoA delta5-desaturase activity
Parent terms: is a acyl-CoA desaturase activity
Aspect: molecular function
Evidence codes: ISS sequence or structural similarity

Genes annotated directly (2):
- CG17928 (uncharacterized protein): enables, ISS
- Cyt-b5-r (Cytochrome b5-related): enables, ISS
